Disease: Adrenal Insufficiency
Species: Rattus norvegicus
Database: Rat Genome Database disease ontology annotations
Description: Conditions in which the production of adrenal CORTICOSTEROIDS falls below the requirement of the body. Adrenal insufficiency can be caused by defects in the ADRENAL GLANDS, the PITUITARY GLAND, or the HYPOTHALAMUS.
Identifier: DOID:9008622
Synonyms: Adrenal Gland Hypofunction; Adrenal Insufficiencies; Hypoadrenalism
Parent terms: is a adrenal gland disease
Child terms with annotated genes: congenital adrenal insufficiency (1); triple-A syndrome (1); IMAGe syndrome (1); early-onset obesity, adrenal insufficiency, and red hair (1); glucocorticoid deficiency 2 (1); glucocorticoid deficiency 4 with or without mineralocorticoid deficiency (1); glucocorticoid deficiency 5 (1); adrenocorticotropic hormone deficiency (2); X-linked adrenal hypoplasia congenita (1); glucocorticoid deficiency 1 (3); adrenal cortical hypofunction (12); adrenoleukodystrophy (13); Addison's disease (11); Hypoaldosteronism (4)
Evidence codes: IEP expression pattern; ISO sequence orthology

Genes annotated directly (27):
- Aaas (aladin WD repeat nucleoporin): ISO from ClinVar PMID:11159947
- Abcd1 (ATP binding cassette subfamily D member 1): ISO from ClinVar PMID:10369742
- Akr1c2 (aldo-keto reductase family 1, member C2): ISO from ClinVar PMID:25741868
- Bax (BCL2 associated X, apoptosis regulator): IEP PMID:21161352
- Bcl2 (BCL2, apoptosis regulator): IEP PMID:21161352
- Cd14 (CD14 molecule): IEP PMID:22081818
- Cyp11a1 (cytochrome P450, family 11, subfamily a, polypeptide 1): ISO from ClinVar; ISO from CTD PMID:11502818
- Dmrt1 (doublesex and mab-3 related transcription factor 1): ISO from ClinVar PMID:25741868
- F8 (coagulation factor VIII): ISO from ClinVar PMID:19473423
- Gnas (GNAS complex locus): ISO from ClinVar PMID:11784876
- Ly96 (lymphocyte antigen 96): IEP PMID:22081818
- Magel2 (MAGE family member L2): ISO from ClinVar PMID:25473036
- Msr1 (macrophage scavenger receptor 1): IEP PMID:22081818
- Nfasc (neurofascin): ISO from ClinVar
- Nr2f2 (nuclear receptor subfamily 2, group F, member 2): ISO from ClinVar PMID:25741868
- Nr5a1 (nuclear receptor subfamily 5, group A, member 1): ISO from CTD PMID:10369247
- Pla2g2a (phospholipase A2 group IIA): IEP PMID:21161352
- Pomc (proopiomelanocortin): ISO PMID:11874690
- Ppp2r1a (protein phosphatase 2 scaffold subunit A alpha): ISO from ClinVar PMID:25741868
- Rax (retina and anterior neural fold homeobox): ISO from CTD PMID:27941970
- Samd9 (sterile alpha motif domain containing 9): ISO from ClinVar PMID:25741868
- Scnn1b (sodium channel epithelial 1 subunit beta): ISO PMID:7954808
- Sgpl1 (sphingosine-1-phosphate lyase 1): ISO from ClinVar PMID:25741868
- Taf1 (TATA-box binding protein associated factor 1): ISO from ClinVar
- Tbx19 (T-box transcription factor 19): ISO from ClinVar PMID:25741868
- Tlr4 (toll-like receptor 4): IEP PMID:22081818
- Wac (WW domain containing adaptor with coiled-coil): ISO from ClinVar PMID:25741868

Further genes annotated to more specific terms (32):
- Acox1 (acyl-CoA oxidase 1)
- Acsbg1 (acyl-CoA synthetase bubblegum family member 1)
- Cdkn1c (cyclin-dependent kinase inhibitor 1C)
- Ciita (class II, major histocompatibility complex, transactivator)
- Clec16a (C-type lectin domain containing 16A)
- Cyp11b2 (cytochrome P450, family 11, subfamily b, polypeptide 2)
- Cyp11b3 (cytochrome P450, family 11, subfamily b, polypeptide 3)
- Elac2 (elaC ribonuclease Z 2)
- Ep300 (EP300 lysine acetyltransferase)
- Hmox1 (heme oxygenase 1)
- Ifng (interferon gamma)
- Ikzf1 (IKAROS family zinc finger 1)
- Lonp1 (lon peptidase 1, mitochondrial)
- Mc2r (melanocortin 2 receptor)
- Mmp10 (matrix metallopeptidase 10)
- Mmp2 (matrix metallopeptidase 2)
- Mmp9 (matrix metallopeptidase 9)
- Mrap (melanocortin 2 receptor accessory protein)
- Nnt (nicotinamide nucleotide transhydrogenase)
- Nr0b1 (nuclear receptor subfamily 0, group B, member 1)
- Pex13 (peroxisomal biogenesis factor 13)
- Pex26 (peroxisomal biogenesis factor 26)
- Pex5 (peroxisomal biogenesis factor 5)
- Ptpn22 (protein tyrosine phosphatase, non-receptor type 22)
- Rhcg (Rh family, C glycoprotein)
- RT1-Bb (RT1 class II, locus Bb)
- RT1-Db1 (RT1 class II, locus Db1)
- Sod2 (superoxide dismutase 2)
- Timp1 (TIMP metallopeptidase inhibitor 1)
- Txnrd2 (thioredoxin reductase 2)
- Vdr (vitamin D receptor)
- Wnt4 (Wnt family member 4)
